Organism: Mus musculus
Source: miEAA, miRWalk GO mature

microRNAs (2):
mmu-miR-223-3p, mmu-miR-340-5p

microRNA set: GO0051920 peroxiredoxin activity
